# nitric oxide production involved in inflammatory response

Organism: Gallus gallus
Source: Gene Ontology annotations
Aspect: biological process
Evidence codes: IDA direct assay

The synthesis or release of nitric oxide following a stimulus as part of an inflammatory response, resulting in an increase in its intracellular or extracellular levels.

Genes annotated directly (3):
- IFNL3A (interferon lambda 3): acts upstream of or within positive effect, IDA PMID:18593329
- IFNW1 (interferon omega 1): acts upstream of or within positive effect, IDA PMID:18593329
- INFG (interferon gamma): acts upstream of or within positive effect, IDA PMID:18593329

Identifier: GO:0002537
Synonyms: production of nitric oxide involved in inflammatory response
Parent terms: is a production of molecular mediator involved in inflammatory response
